Organism: Homo sapiens
Source: miEAA, miRWalk GO mature

microRNAs (41):
hsa-miR-421, hsa-miR-185-5p, hsa-miR-335-5p, hsa-miR-3943, hsa-miR-378a-3p, hsa-miR-484, hsa-let-7b-5p, hsa-miR-30c-5p, hsa-miR-25-3p, hsa-miR-361-5p, hsa-miR-760, hsa-miR-204-5p, hsa-miR-877-3p, hsa-miR-10a-5p, hsa-miR-615-3p, hsa-miR-192-5p, hsa-miR-186-5p, hsa-miR-181d-5p, hsa-miR-324-3p, hsa-miR-30a-5p, hsa-miR-17-5p, hsa-miR-215-5p, hsa-miR-93-5p, hsa-miR-128-3p, hsa-miR-26b-5p,
hsa-miR-320a-3p, hsa-miR-15b-5p, hsa-miR-222-3p, hsa-miR-1226-3p, hsa-miR-92a-3p, hsa-miR-93-3p, hsa-miR-30e-5p, hsa-miR-101-3p, hsa-miR-501-5p, hsa-miR-296-3p, hsa-miR-425-5p, hsa-miR-16-5p, hsa-miR-375-3p, hsa-miR-193b-3p, hsa-miR-455-3p, hsa-miR-183-5p

microRNA set: GO0030911 tpr domain binding
